RPL7 (Homo sapiens): relations recorded in MSigDB transcription factor motif sets

RPL7 has its expression controlled by NRF1; SMAD1; SP1.